GO term: UDP-glucosylation
Species: Schizosaccharomyces pombe
Database: Gene Ontology annotations
Description: The covalent attachment of a UDP-glucose residue to a substrate molecule.
Identifier: GO:0097359
Parent terms: is a UDP-alpha-D-glucose metabolic process
Aspect: biological process
Evidence codes: IEA electronic annotation

Genes annotated directly (1):
- gpt1 (UDP-glucose--glycoprotein glucosyltransferase Gpt1): involved in, IEA
